Organism: Homo sapiens
Source: Enrichr
Each entry lists genes read from a pathway figure of a published paper.

PMC6029376 F7: SRC, EGF, CDH2, CPNE1, MMP9
PMC6030972 F6: GSK3B, ELL, BAD, INHBA, IGH, GRB2, TCF3
PMC6365103 F1: CCS, ATP7B, STEAP3, ATP7A, SOD1, ATOX1
PMC6031408 F8: CDKN1A, CTNNB1, LRP6, WNT7B, LRP5
PMC6031874 F1: VIT, CBS, CAT, MPST, MTHFR, CSAD
PMC6032252 F1: CD86, HGF, CD80, LIF, LIFR, S100A9
PMC5496266 F6: SMAD3, SMAD2, SMAD4, HGF, TGFBR2
PMC6033069 F4: MYD88, TRAF6, IRAK1, IRAK4, TLR4
PMC6033382 F2: MYD88, IL1R1, TREX2, TREX1, STING1
PMC6033972 F2: CRKL, STAT3, IFNG, STAT6, RUNX3
PMC7957739 F1: MMP2, STAT3, GPC3, AFP, DKK1, MTOR, EGFR
PMC6034319 F3: EGF, CXCL12, CCL12, CXCR4, CCL5, CCL2, MMP9, GAS6
PMC4383688 F1: TCF7L2, APC, MYC, LRP6, LRP5
PMC7980828 F4: SOCS1, STAT1, IFNA2, FURIN, IRF3, IRF7
PMC6036858 F1: CLN3, APC, ORC2, MAL, ORC3, CDC20, CDR2, SMC3
PMC5980154 F6: TF, SRC, EGF, TRF, HGF, GAB1, GRB2, MTOR
PMC7719135 F2: CCR2, MYD88, USP10, AK1, TRAF6, TANK, TLR4
PMC5731874 F6: SRC, GSK3B, STAT3, TM4SF4, CD44
PMC6040236 F7: C5, FH, RPE, PRL, TCN1, FLNB, C3
PMC5136518 F1: ARHGDIA, PAK2, PAK1, LIMK1, LIMK2, SEPTIN7, PAK3, CDC42
PMC6041267 F8: RHOT1, ILK, PRKD2, TRAK2, TRAK1, ARF6
PMC6041399 F1: HRK, DUSP1, BAD, FAS, BAX, NOS1
PMC4538579 F1: TRAF5, TRAF6, TRAF3, TRAF2, RELB
PMC6044036 F2: IL6, USP7, DUSP1, APEX1, MYC
PMC5751286 F2: IL22, IL20, MAVS, IL6, IL24, IL22B
PMC6440158 F9: LATS2, YAP1, LATS1, TAFAZZIN, MST1
PMC6046065 F1: MCUB, DLD, MICU2, MICU1, MCU
PMC6046223 F8: TGFB1, SMAD3, SMAD2, PTEN, MTOR
PMC6046285 F1: IGF2R, EGF, IGF1, MTOR, EGFR, IGF1R
PMC7659352 F13: GREB1, BAX, TFF1, PGR, CTSD
PMC6047270 F1: TGFB1, CDK6, CDK4, CDK2, ATM, CCN2
PMC6047437 F1: PTEN, MET, BRAF, PRIMA1, MTOR, EGFR
PMC6047740 F5: GSK3B, APC, PLK1, CEP164, CDK5RAP2, NEK2
PMC6048025 F8: TGFB1, SMAD3, SMAD2, SMAD4, CAT, MMP2, KEAP1, TIMP2
PMC6048758 F4: ACLY, EGF, FASN, KRAS, EGFR, FGFR3
PMC6049507 F7: CDKN1B, HSP90AA1, CCND2, NFYC, MAP2K1, RAC1
PMC6050486 F5: SFRP4, FOSL1, GSK3B, APC, LRP6, LRP5
PMC7965690 F4: KPNB1, GSK3B, APC, CDH1, MACROD2, SIRT6, AHR
PMC4367126 F1: SEMA4A, NRP1, LAG3, CD4, CTLA4, ADO, FOXP3, PDC
PMC6052888 F5: APC, AHR, MTOR, SIRT3, IDO1

Collection: PFOCR Pathways 2023
